PMC2825767__F3
Homo sapiens, Harmonizome dataset PFOCR Pathway Figure Associations 2023

Hepatic cholesterol biosynthesis pathway gene expression is globally overexpressed in the Chga knockout mouse (Pathway Figure Optical Character Recognition, )

Study: PMC2825767
Link: https://pfocr.wikipathways.org/figures/PMC2825767__F3.html
Set type: pathway

Genes (12):
- SQLE (squalene epoxidase)
- NSDHL (NAD(P) dependent 3-beta-hydroxysteroid dehydrogenase NSDHL)
- SC5D (sterol-C5-desaturase)
- HMGCR (3-hydroxy-3-methylglutaryl-CoA reductase)
- LSS (lanosterol synthase)
- DHCR7 (7-dehydrocholesterol reductase)
- CHGA (chromogranin A)
- MVD (mevalonate diphosphate decarboxylase)
- FDPS (farnesyl diphosphate synthase)
- PMVK (phosphomevalonate kinase)
- MVK (mevalonate kinase)
- FDFT1 (farnesyl-diphosphate farnesyltransferase 1)
